Organism: Mus musculus
Source: PathWhiz, Enrichment Map gene sets
Note: members projected from human orthologs

Genes (8):
Gnaq, Gnb1, Gng2, Hrh1, Itpr1, Nfkb1, Plcb1, Prkcb

Pathway: Bromodiphenhydramine H1-Antihistamine Action
Identifier: PW059740
